Organism: Homo sapiens
Source: Alliance of Genome Resources disease annotations
Evidence codes: IAGP association of genotype and phenotype; IDA direct assay; IEA electronic annotation; IEP expression pattern; IMP mutant phenotype

Associated genes (42):
- SMAD2 (SMAD family member 2): marker, IEP PMID:26908446
- VNN1 (vanin 1): marker, IEP PMID:32663515
- AKR7A2 (aldo-keto reductase family 7 member A2): marker, IEP PMID:19077459
- TP73 (tumor protein p73): implicated via orthology, IEA based on p53 (Dme)
- CFHR3 (complement factor H related 3): marker, IEP PMID:32663515
- MIR494 (microRNA 494): marker, IEP PMID:24859161 | implicated, IDA PMID:24859161
- HRAS (HRas proto-oncogene, GTPase): implicated via orthology, IEA based on Ras85D (Dme)
- EIF5AL1 (eukaryotic translation initiation factor 5A like 1): implicated via orthology, IEA based on HYP2 (Sce)
- PIK3CG (phosphatidylinositol-4,5-bisphosphate 3-kinase catalytic subunit gamma): marker, IEP PMID:20876794
- MIR155 (microRNA 155): marker, IEP PMID:28198398
- EIF5A2 (eukaryotic translation initiation factor 5A2): implicated via orthology, IEA based on HYP2 (Sce)
- KRAS (KRas proto-oncogene, GTPase): implicated via orthology, IEA based on Ras85D (Dme)
- CDK4 (cyclin dependent kinase 4): marker, IEP PMID:29735403
- GOT1 (glutamic-oxaloacetic transaminase 1): implicated, IMP PMID:23535601
- PTPRB (protein tyrosine phosphatase receptor type B): marker, IEP PMID:32663515
- HSPA8 (heat shock protein family A (Hsp70) member 8): marker, IEP PMID:32663515
- VEGFD (vascular endothelial growth factor D): marker, IEP PMID:21410412
- TGFBR1 (transforming growth factor beta receptor 1): implicated, IMP PMID:17297450
- CALR (calreticulin): implicated, IMP PMID:33028359; IMP PMID:29072694
- TP53 (tumor protein p53): implicated via orthology, IEA based on p53 (Dme)
- NRAS (NRAS proto-oncogene, GTPase): implicated via orthology, IEA based on Ras85D (Dme)
- TGFB1 (transforming growth factor beta 1): marker, IEP PMID:8253361
- E2F1 (E2F transcription factor 1): marker, IEP PMID:27573434; IEP PMID:12650514 | implicated, IAGP PMID:17233815
- RAC1 (Rac family small GTPase 1): marker, IEP PMID:23334332
- AGR2 (anterior gradient 2, protein disulphide isomerase family member): marker, IEP PMID:19714807
- PIK3R2 (phosphoinositide-3-kinase regulatory subunit 2): implicated, IMP PMID:15591514
- PTPRM (protein tyrosine phosphatase receptor type M): marker, IEP PMID:32663515
- FOXM1 (forkhead box M1): marker, IEP PMID:24859161
- TGFB2 (transforming growth factor beta 2): marker, IEP PMID:8253361
- TP63 (tumor protein p63): implicated via orthology, IEA based on p53 (Dme)
- FUBP1 (far upstream element binding protein 1): marker, IEP PMID:32481602
- RALA (RAS like proto-oncogene A): marker, IEP PMID:29113235
- CCNE2 (cyclin E2): implicated via orthology, IEA based on CycE (Dme)
- TGFB3 (transforming growth factor beta 3): marker, IEP PMID:8253361
- CD59 (CD59 molecule (CD59 blood group)): marker, IEP PMID:32663515
- PLD1 (phospholipase D1): marker, IEP PMID:27713167
- GLIPR2 (GLI pathogenesis related 2): marker, IEP PMID:32663515
- CCNE1 (cyclin E1): implicated via orthology, IEA based on CycE (Dme)
- SMAD4 (SMAD family member 4): implicated via orthology, IEA based on Med (Dme)
- CCND1 (cyclin D1): implicated, IAGP PMID:25470788 | marker, IEP PMID:22939953
- S100A8 (S100 calcium binding protein A8): marker, IEP PMID:32663515
- EIF5A (eukaryotic translation initiation factor 5A): implicated via orthology, IEA based on HYP2 (Sce)

Disease: pancreatic ductal adenocarcinoma
A pancreatic adenocarcinoma that derives from pancreatic duct cells.
Identifier: DOID:3498
Synonyms: ductal adenocarcinoma of the pancreas; pancreatic tubular adenocarcinoma; PDAC
Parent terms: is a pancreatic ductal carcinoma; is a pancreatic adenocarcinoma
Child terms with annotated genes: pancreatic adenosquamous carcinoma (1)
